Organism: Aspergillus nidulans FGSC A4
Source: Gene Ontology annotations
Aspect: biological process
Evidence codes: IEA electronic annotation

Genes annotated directly (1):
- ANIA_06126 (acetyl-CoA carboxylase ACC1): involved in, IEA

GO term: malonyl-CoA biosynthetic process
The chemical reactions and pathways resulting in the formation of malonyl-CoA, the S-malonyl derivative of coenzyme A.
Identifier: GO:2001295
Synonyms: malonyl-CoA anabolism; malonyl-CoA biosynthesis; malonyl-CoA formation; malonyl-CoA synthesis
Parent terms: is a acyl-CoA biosynthetic process; is a malonyl-CoA metabolic process
